fungiform papilla morphogenesis
Rattus norvegicus, Gene Ontology annotations

The process in which the anatomical structures of the fungiform papilla are generated and organized. The fungiform papilla is a mushroom-shaped papilla of the tongue.

Identifier: GO:0061197
Parent terms: is a anatomical structure morphogenesis; part of tongue morphogenesis; part of fungiform papilla development
Child terms with annotated genes: fungiform papilla formation (4)
Aspect: biological process
Evidence codes: IEA electronic annotation; IMP mutant phenotype; ISO sequence orthology

Genes annotated directly (3):
- Shh (sonic hedgehog signaling molecule): involved in, IMP PMID:15581865
- Six1 (SIX homeobox 1): involved in, IEA; ISO
- Six4 (SIX homeobox 4): involved in, ISO

Further genes annotated to more specific terms (3):
Ctnnb1, Hdac1, Hdac2
